Mean corpuscular haemoglobin 30050 raw
Homo sapiens, Enrichr library UK Biobank GWAS v1

Set type: genes mapped to variants associated with a trait
Resource: https://www.ukbiobank.ac.uk/tag/gwas/

Genes (493):
CD226, FAM76B, BTNL2, IRF2BP1, MARCHF8, C2, MRS2, SLC31A2, ACTRT3, WIPI2, SPHKAP, TP53BP1, PINX1, MACIR, TF, SUCLG2, RPS6KA1, FGD2, SP1, RCL1, MED10, CIMAP1B, PRKD1, SUSD1, USP1,
IQGAP2, ANTXRL, PLS1, HLA-B, CHURC1-FNTB, TBX21, ATAD2B, PNKD, TEX9, MEF2C, SPRED2, BCL11A, CDCA7, TECPR2, INTU, GSTA2, SKIC2, RMND5A, SPOP, CD164, ZMAT3, TMCC2, PCIF1, IL1RN, MYBPC3,
SLC29A1, FBXO11, METTL21A, FBXO7, DLK1, DUS2, RAB11B, KBTBD8, TBKBP1, BRD2, PALMD, CARMIL1, NREP, RFX7, TBC1D4, COMMD1, QKI, NRBF2, RRM1, RTEL1, RBM38, CHKA, CA7, NEUROD2, OGA,
ZBTB1, MTF2, RFC1, ZFP36L2, ANKRD12, UGT2B17, PTTG1IP, RAB8A, BMP8A, RPP21, PIBF1, LBX1, ZNF3, IMPG2, DUSP15, AANAT, ZNF789, SH2B1, SP7, FOXR2, BZW2, TXNDC5, BRF1, NOTCH3, DUSP1,
GPR75-ASB3, SNX4, SLC38A5, SLC60A2, ELL, TRPC3, GADD45A, ERG, TLE1, C11orf21, HLA-DOA, EIF5, TAF6, ZFYVE1, STX4, RASEF, LRRC31, ABHD18, SETD1A, CDH1, AUTS2, ATP11B, SMOX, CNEP1R1, THRB,
CDC25A, GMPR, XPO7, MBD2, LY75, COG1, MED13, UBE2L3, FRG1BP, CSNK1G1, SLC26A8, KCNJ12, PRDM16, SCAP, BPIFA2, CDKN2D, AXL, CDK6, TAL1, PNPLA3, TERT, H2BC13, EXOSC4, SHCBP1, GLUD2,
SOX4, FOXP1, NKX2-3, USP4, NUDT3, AGAP1, ARHGAP21, ZNF217, YDJC, ERAL1, PLIN4, TRAF3IP3, DIS3, RASA1, SPIN3, TLR6, CITED2, C11orf86, UBR5, LARP1B, CC2D2A, ATP6V1G3, PFKFB1, BTG2, GPAA1,
C11orf65, DOK2, ELF1, TMEM116, IRS2, CNNM2, GFI1B, WDHD1, AFF1, ERI1, LONP1, SNX13, PLCB3, RNF43, PBDC1, PDCD5, PIK3R1, EIF2AK4, SLC23A2, UBQLN2, ADH1B, CCND3, MTMR2, NECTIN2, LMO2,
KLRC2, TMSB4X, IQCF6, ZFPM1, RBPMS, BMP2K, GCDH, DNAJC13, C10orf95, CLP1, FAM174C, DOCK3, SLCO1B1, TET2, NSF, CFB, RGL3, MYO15A, NPAT, TMPRSS11E, CPD, IYD, TMEM161B, ZNF777, ABCC1,
CRHR1, ATG101, KLF6, SHISA5, HLA-DRB1, SOX6, HLA-DRB5, MAFB, AKAP19, HOXA10, ITM2C, SMOC1, CPS1, EHBP1L1, SH2B3, CREB1, ARHGEF9, TSPAN32, SPECC1, CPSF3, ZNF184, ITSN1, SERPINE1, RBPMS2, STN1,
TMC6, NCOA4, DENND4C, JARID2, ILKAP, QARS, BSN, TENT5C, H2BC4, FRMD5, BCL2, CHTF18, KAT2B, DDR1, LRIG1, ALDH1L1, TOX2, FIS1, ZC3H12A, MAP4, HSPA8, MAP2K1, ITSN2, KIAA0319, SLC25A21-AS1,
KIT, ZNF276, FIG4, RHD, SOX5, TMEM134, ANKRD9, CCND2, UNC119B, E2F8, GSDMC, ACOXL, CAMKV, ZMIZ2, HEATR3, OR2J3, TAFA2, MIPOL1, SERTAD2, RSRP1, ABCA6, ZSCAN31, GNAI2, TRIM58, COMMD6,
H2AC12, EXO1, FNDC3B, ZFAT, SLC40A1, H2AZ2, CEBPA, EVL, RUNX1, SLC16A10, TRIM33, MN1, NEK4, PDCD11, SMAD7, FAAH2, GGT5, FANCL, IL38, NFKB1, DPCD, EEF2, PABPC4, KLF8, H2BC11,
KLHL29, ZBTB38, TBK1, PSMB5, FOXK2, MARK3, STMP1, SLC13A4, RRP1B, BLOC1S5, BTBD2, TMPRSS6, RAD51B, HORMAD2, XRN2, GNG12, SESN3, BBS7, LARP1, RANBP10, TTBK2, TBX6, LINC02912, MSLN, TP53,
TSR2, WDR97, OR52J3, RIPOR1, FAM222B, PTPN1, MRPL11, AGRP, HK1, BNIP3L, HBS1L, ATAD5, ACLY, PRKAR2A, PHAF1, EIF2AK1, URB2, DCAF12, UBE2H, MAPK10, ANGPT1, E2F1, NDOR1, PTEN, TUBB2A,
RAB10, GJA1, C11orf58, HFE, GCH1, IFT52, ANHX, TRIB1, BAZ1A, KBTBD2, NPRL3, RNF8, TRAFD1, PPP6R3, WBP4, FUT8, DHDDS, MAST2, ADAP2, LPAR5, RASA2, PDE7B, ARK2N, INTS8, ZXDA,
CCBE1, ID2, AMOTL2, NUDT4, FFAR2, GYPA, KITLG, CDA, LDB1, SLC5A2, SRL, MAP3K5, SLC7A5, ZNF69, XPO1, ZBTB16, TNRC6B, USP19, DYNC1H1, SCARB1, BCL2L11, RBL1, TRRAP, GLRX5, HAAO,
SPIN4, IKZF1, MTDH, STON2, KANSL1, ATP11A, NPHP3, BCCIP, CPEB4, ACSF3, CUL4A, RIPOR2, ANP32B, AKAP7, FAM167A, FOXS1, SGK1, BRD3, BRD4, PTK2, RAPGEF3, NOL4L, ACSBG1, TLR10, ACTA2,
PTPRJ, DLX4, GREM1, THADA, ZKSCAN5, LSM14A, IDO2, CCDC33, AIP, BICDL1, ISG20, ZC4H2, SCAMP5, IL6R, KLF13, BACH2, FBRSL1, ANKMY1, GPR37, MICA, ZNF322, DENND4A, TFRC, MYH9, SPG11,
ARID4A, TMEM72, MOG, PTPRC, MIDEAS, TFR2, SPTA1, PRIM1, NFE2, MTHFR, IRF2BP2, LEPR, PDE7A, APOD, PPP4R3A, ANGPTL4, PLCL2, CBY1
